Organism: Bos taurus
Source: Gene Ontology annotations
Aspect: biological process
Evidence codes: IEA electronic annotation

Genes annotated directly (1):
- AMPD3 (adenosine monophosphate deaminase 3): involved in, IEA

Further genes annotated to more specific terms (31):
ADPGK ALDOA ALDOB ALDOC BPGM E1B959 ENO1 ENO2 ENO3 ENO4 GAPDH GAPDHS GCK GPI HK1 HK2 HK3 HKDC1 LOC112447087 PFKFB2 PFKL PFKM PFKP PGAM1 PGAM2
PGK1 PGK2 PKLR PKM TPI1 UCP2

GO term: ADP catabolic process
The chemical reactions and pathways resulting in the breakdown of ADP, adenosine 5'-diphosphate.
Identifier: GO:0046032
Synonyms: ADP breakdown; ADP catabolism; ADP degradation
Parent terms: is a purine ribonucleotide catabolic process; is a purine ribonucleoside diphosphate catabolic process; is a ADP metabolic process
Child terms with annotated genes: glycolytic process (31)
